Organism: Schizosaccharomyces pombe
Source: PomBase single-locus phenotype annotations

Genes whose perturbation gives this phenotype (1):
- pkd2 (plasma membrane TRP-like calcium ion channel Pkd2): pkd2+ (wild_type, Knockdown, microscopy) PMID:31116668

Phenotype: normal cell wall thickness during vegetative growth
A physical cellular phenotype observed in the vegetative growth phase of the life cycle in which the thickness of the cell wall is normal (i.e. indistinguishable from wild type).
Identifier: FYPO:0006898
Parent terms: is a normal subcellular component during vegetative growth
